Disease: Hereditary Spastic Paralysis, Infantile Onset Ascending
Species: Homo sapiens
Database: Rat Genome Database disease ontology annotations
Identifier: DOID:9005843
Synonyms: Iahsp; Spastic Paralysis, Infantile Onset Ascending
Parent terms: is a hereditary spastic paraplegia
Evidence codes: EXP inferred from experiment; IAGP association of genotype and phenotype

Genes annotated directly (1):
- ALS2 (alsin Rho guanine nucleotide exchange factor ALS2): EXP from CTD; IAGP from ClinVar; IAGP from OMIM; 16 more
